Organism: Homo sapiens
Source: Alliance of Genome Resources disease annotations
Evidence codes: IAGP association of genotype and phenotype

Associated genes (1):
- EPAS1 (endothelial PAS domain protein 1): implicated, IAGP

Disease: familial erythrocytosis 4
A primary polycythemia that has material basis in autosomal dominant inheritance of gain-of-function mutations in the EPAS1 gene on chromosome 2p21.
Identifier: DOID:0080339
Synonyms: ECYT4; EPAS1-RELATED CONDITION
Parent terms: is a primary polycythemia
